GO term: rRNA transcription
Species: Aspergillus nidulans FGSC A4
Database: Gene Ontology annotations
Description: The synthesis of ribosomal RNA (rRNA), any RNA that forms part of the ribosomal structure, from a DNA template.
Identifier: GO:0009303
Parent terms: is a DNA-templated transcription; is a rRNA metabolic process
Child terms with annotated genes: nucleolar large rRNA transcription by RNA polymerase I (14); 5S class rRNA transcription by RNA polymerase III (3)
Aspect: biological process
Evidence codes: IEA electronic annotation

Genes annotated directly (1):
- ANIA_00253 (DNA topoisomerase 1): involved in, IEA

Further genes annotated to more specific terms (17):
ANIA_04949 ANIA_07997 ANIA_02415 ANIA_07342 ANIA_10970 ANIA_01842 ANIA_10501 ANIA_06706 ANIA_11183 ANIA_01391 ANIA_03933 ANIA_00752 ANIA_05921 ANIA_00360 ANIA_00192 ANIA_09102 ANIA_06558
